abnormal retina morphology
Xenopus tropicalis, Xenbase phenotype annotations

Any unspecified morphological anomaly of the retina, such as, for example, abnormal shape or colour.

Identifier: XPO:0102117
Synonyms: abnormal morphology of retina

Genes whose perturbation gives this phenotype (6):
- crx (cone-rod homeobox): morpholino injection PMID:25005894
- gsc (goosecoid homeobox): morpholino injection PMID:25005894
- lhx1 (LIM homeobox 1): morpholino injection PMID:25005894
- otx2 (orthodenticle homeobox 2): morpholino injection PMID:25005894
- rb1 (retinoblastoma 1): CRISPR PMID:27739525
- rbl1 (retinoblastoma-like 1): CRISPR PMID:27739525
